Organism: Drosophila melanogaster
Source: FlyEnrichr library GO Biological Process GeneRIF Predicted zscore
Set type: genes predicted for the term from their co-expression with genes already linked to it

Genes (81):
unc-104 tutl Mctp Aplip1 Ir25a CASK Lar Klp68D EndoA siz Ace CalpA Pde6 Nrx-1 unc79 sdt CaMKII rk Syt1 nSyb na Sik2 stmA Klp64D pHCl-1
tau Nep1 Octalpha2R Schip1 Cadps bchs Cds Ncc69 Gfrl unc-13 sky Mob2 PGRP-LC Syn Fife cpo fred Dif Mhcl Nep3 Hs3st-A Rab3 TyrRII Ddc qvr
rut Shal Pur-alpha Syt4 Esyt2 alphaSnap GluRIIA 5-HT2B shi Nlg2 Tusp DopEcR csw wkd Khc-73 Rbp lap Lgr1 Treh anchor Plc21C futsch Oamb Cow brp
Actbeta Appl Ggamma1 Alk pan Dh44-R1

Gene list: polyamine biosynthetic process (GO:0006596)
